Phenotype: chemical compound accumulation: increased (citrate anion)
Species: Saccharomyces cerevisiae S288C
Database: Saccharomyces Genome Database phenotype annotations
Parent terms: is a chemical compound accumulation: increased

Genes whose perturbation gives this phenotype (2):
- ATG1 (serine/threonine protein kinase ATG1): null, classical genetics, nitrogen starvation, modest increase in the levels of citrate in nitrogen-starved null cells relative to wt PMID:33397945
- PCK1 (phosphoenolpyruvate carboxykinase PCK1): null, classical genetics PMID:32104690
